Organism: Homo sapiens
Source: Enrichr library GeDiPNet 2023
Set type: genes associated with a disease
Resource: http://gedipnet.bicnirrh.res.in/

Genes (25):
ALG8, B9D1, TMEM216, CC2D2A, CEP55, FBN1, MKS1, TMEM67, PKHD1, CSPP1, B9D2, GANAB, LRP5, RPGRIP1, TMEM231, TMEM107, TCTN2, RPGRIP1L, PKD1, WDPCP, PKD2, CEP290, PRKCSH, SEC63, ALG9

Gene list: Polycystic Liver Disease
